Organism: Rattus norvegicus
Source: Reactome, Enrichment Map gene sets
Note: members projected from human orthologs

Genes (2):
- Gstm4 (glutathione S-transferase mu 4)
- Ltc4s (leukotriene C4 synthase)

Pathway: Biosynthesis of DHA-derived sulfido conjugates
Identifier: R-RNO-9026395.1
